Organism: Homo sapiens
Source: HGNC gene groups

Members (4):
KANK1 KANK2 KANK3 KANK4

Gene group: KN motif and ankyrin repeat domain containing (KANK)
References: PMID:17996375.
Identifier: HGNC group 623
Parent terms: subgroup of Ankyrin repeat domain containing (ANKRD)
